Transcription factor: VSX2 (visual system homeobox 2)
Species: Homo sapiens
Database: ChEA3 tissue library, breast
Content: genes co-expressed with the factor in samples of this tissue

Co-expressed genes (299):
SIRPAP1, PRKACG, OR8C1P, OR2D2, SST, RXFP3, CACNA1I, RP11-6L6.2, OR4C6, TTC9B, HMX3, GOLGA8T, OR2S2, OR3A1, KCNJ18, CTD-2533K21.3, HSPD1P14, RP11-21I4.2, RP11-358N4.3, OR7E148P, OR4D1, RNF157, RP11-611O2.2, DNAJC19P9, KCNG2,
RCVRN, SYT2, OR2AM1P, UBQLN3, GPR6, CAMKV, MT1JP, OR4C2P, SLCO3A1, OR2M7, OR10AB1P, MIPEPP2, OR5D3, MTND6P1, RPS15AP7, AC008173.1, RP11-703P11.1, OR4S2, OR4C50P, PIGPP2, RP11-468N14.6, OR7G15P, RP11-432M8.1, RPA2P2, GAPDHP34,
RP1-127L4.10, RP11-548K12.12, OR10J1, PRSS58, CIMIP7, OR2AT2P, OR13C7, C11orf42, CCDC70, RP11-30P21.2, OR9M1P, OR52H2P, SIGLEC7, ATG3P1, MTCO2P6, MIX23P2, AMELY, RP11-147B8.1, AC006026.9, FAM27E3, FDPSP6, RP11-125H8.1, TPM3P3, CFAP65, RTL1,
OR4D2, OR7G3, RP11-308N19.5, USF2, IGLV8OR8-1, RP11-235D19.4, RPS23P1, CTD-2620I22.2, LHX5, OR8T1P, RP11-632K21.3, SOX30, GJA8, RP11-40H19.1, OR1L6, C16orf90, NRXN1, HK2P1, PTTG2, RP11-548K12.13, RP11-558F24.2, RBM17P3, OR11H4, RP11-747I9.1, OR52Z1,
ABHD17AP4, BMS1P21, DUSP26, RP11-494M8.1, TSKS, AP004289.2, KCTD8, FSHB, OR2T34, OR1J1, OR10J8P, OR2F1, OR10J3, RP11-456N14.6, BTF3P11, RBM22P12, COX6CP2, RP11-735A19.2, ASIC5, NAB2, RP11-384B12.2, ENO4, HROB, OR4D7P, RP11-265B8.5,
CCDC60, NYAP1, RP1-142F18.2, DUX4L4, RP11-560I19.2, CTD-2290P7.1, OR52N4, GGT7, C10orf71, OR7A3P, VEZF1P1, CACYBPP1, DLG4, GTF3AP1, AC108938.5, OR7C2, NDUFS8, FAM186B, GPR45, TAAR8, CTNND2, CYP26A1, SLC10A4, SLC31A1P1, EEF1A1P32,
SALL4P1, RP11-368M16.10, SLC16A6P1, C22orf31, FOXB2, AC018738.2, PITPNM2, CTD-2613O8.1, SIGLEC17P, NPM1P10, KDM4E, IFITM5, CTD-2270N23.1, CNGA2, RP11-178D12.2, RP11-452K12.6, MRPS11P1, PGAM1P5, RPL7P34, BRD7P2, RP13-130D24.1, PGAM2, ARMH4, ZNF736P9Y, HNRNPCP3,
OR5D18, CTD-2054N24.1, RABEPKP1, ADRA1A, AP1B1P1, RPSAP44, EEF1A1P33, BHLHE22, CCL15, RP11-306K13.1, SPRR2B, GRIN2A, NDFIP1P1, C1QL4, NPM1P17, OR52K3P, RP11-424E7.3, TRPM3, RP11-69L16.5, RP11-173G21.1, OR52U1P, KLF7P1, CTC-441N14.4, CH507-210P18.3, ULBP3,
AC092573.2, R3HDM2P2, RP11-66N5.2, ANOS2P, MAP2K4P1, KLF7, ARMC12, RP11-231I13.2, OR10J2P, KCNMB2, OR2T6, HNRNPCP7, FEV, SSU72L6, PABPC1L2A, KRTAP6-1, RP11-1006G14.5, CDX1, FEZF1, NAP1L5, SPATC1, SERTM1, ACOD1, KCNQ4, TRAV13-2,
SLC6A7, RP11-249L12.1, OR51D1, KLHL10, SAP18P2, AC115115.4, ADRB3, SCN5A, ELOA3BP, OR52E8, NTRK3, RP11-341A11.3, CRYBA1, TM6SF2, MTCO1P31, RHOH, OR2AT1P, DLGAP3, CA15P2, RP11-973N13.2, CHTF8P1, MTCO1P6, SCTR, AAAS, UNC5CL,
NTNG2, OR52E5, CT47A1, RP11-401E5.2, TGFB1, GRIK4, RP11-244K5.6, CYP26C1, IGHV1OR15-9, SPRR2F, LSM7, KLF16, ALK, RP4-576H24.4, MT1M, AC012497.2, RPL7AP6, ATXN7L2, AKAP3, RP11-730A19.5, PDE11A, PPP1R2B, AC005559.3, LRFN1, RP3-348I23.3,
TCP11X3P, DUX4L34, FOXI2, RP11-134E15.2, INSRR, TARDBPP2, RP11-497J7.1, ABCF2P1, RP11-241F15.5, PAPPA2, PLK5, EEF1A1P42, ISL2, CEACAM16, RP11-114H7.2, OR1E3, RP5-878I13.1, SLC25A3P1, PRAMEF12, DNAI1, OR11H7, TRIM73, SERPINA9, FRZB
